Organism: Homo sapiens
Source: Enrichr library DisGeNET
Set type: genes associated with a disease
Resource: https://www.disgenet.org

Genes (122):
ANXA2 AKT1 SOD1 MEN1 CETP NOS3 SERPINE1 TNF SLC34A1 HT HMOX1 GNAS GSR STAT4 ICOS PPARG PRRC2A IL13 ITGAM ANXA1 RELA PAX8 LINC01193 IL6 SYT1
PCSK1 WNK1 GPR174 HCN2 SLC9A1 CD40LG GORASP1 BRCA1 ADCY1 CTSL PIK3CA APOA2 NR1D1 CYP7A1 PON1 SHBG FOXP3 TG LOC105369230 FCGRT CA1 PTEN HLA-DRB1 GPX1 MTHFR
HLA-DPB1 TSHB UCP3 ACE TRH AZGP1 STAT6 ALB BDH1 SLC5A5 LPA SOD2 MBL2 CD34 MCM7 LDLR ADRB2 RPS19 PDE3B CP APOA1 APOB ABCB1 PC CTLA4
POTEF CPB2 HSPA4 TSHR IGF1 SERPINA6 CAT UCP2 LIPE PPARGC1A CARTPT KRT19 ACTB FN1 IGFBP1 THRB FLNB APP VDR SLC16A2 IL10 TPO LMOD1 LEP VIM
ATP2A2 PTPN22 SLC2A4 SERPINA7 HLA-A SLC2A3 APOC3 ADIPOQ CD86 MAGI3 TXNRD2 AQP1 ANXA5 C6 CD40 UGT1A1 IL4 EPHA3 VWF BACH2 IGF1R EDN1

Gene set: Hyperthyroidism
